# MAP1B

Organism: Homo sapiens
Source: miEAA, miRTarBase mature

microRNAs (68):
hsa-miR-1297, hsa-miR-130a-5p, hsa-miR-132-3p, hsa-miR-151a-3p, hsa-miR-154-3p, hsa-miR-217-5p, hsa-miR-222-3p, hsa-miR-23a-3p, hsa-miR-23b-3p, hsa-miR-23c, hsa-miR-25-3p, hsa-miR-2682-3p, hsa-miR-26a-5p, hsa-miR-26b-5p, hsa-miR-27a-3p, hsa-miR-27b-3p, hsa-miR-298, hsa-miR-302a-3p, hsa-miR-302b-3p, hsa-miR-302c-3p, hsa-miR-302d-3p, hsa-miR-302e, hsa-miR-30d-5p, hsa-miR-3148, hsa-miR-32-5p,
hsa-miR-34a-5p, hsa-miR-3617-5p, hsa-miR-363-3p, hsa-miR-367-3p, hsa-miR-3688-3p, hsa-miR-372-3p, hsa-miR-373-3p, hsa-miR-380-3p, hsa-miR-411-5p, hsa-miR-4282, hsa-miR-4310, hsa-miR-4463, hsa-miR-4465, hsa-miR-4499, hsa-miR-455-3p, hsa-miR-4711-5p, hsa-miR-4719, hsa-miR-4760-3p, hsa-miR-487a-3p, hsa-miR-510-3p, hsa-miR-513a-5p, hsa-miR-519a-3p, hsa-miR-519b-3p, hsa-miR-519c-3p, hsa-miR-520a-3p,
hsa-miR-520b-3p, hsa-miR-520c-3p, hsa-miR-520d-3p, hsa-miR-520e-3p, hsa-miR-562, hsa-miR-5697, hsa-miR-6077, hsa-miR-6124, hsa-miR-641, hsa-miR-6781-3p, hsa-miR-6807-3p, hsa-miR-7-5p, hsa-miR-7112-3p, hsa-miR-7157-5p, hsa-miR-8064, hsa-miR-9-5p, hsa-miR-92a-3p, hsa-miR-92b-3p
